# NONMMUG026485

Organism: Mus musculus
Source: miEAA, NPInter mature

microRNAs (16):
- mmu-miR-208a-3p
- mmu-miR-183-5p
- mmu-miR-182-5p
- mmu-miR-682
- mmu-miR-202-5p
- mmu-miR-543-3p
- mmu-miR-293-5p
- mmu-miR-31-5p
- mmu-miR-181c-5p
- mmu-miR-186-5p
- mmu-miR-6240
- mmu-miR-290a-5p
- mmu-miR-181a-5p
- mmu-miR-181b-5p
- mmu-miR-181d-5p
- mmu-miR-292a-5p
